10-methoxy-2,2-dimethyl-2,6-dihydropyrano(3,2-c)quinolin-5-one
Homo sapiens, Harmonizome dataset CTD Gene-Chemical Interactions

Link: http://ctdbase.org/detail.go?type=chem&acc=C554291
Set type: chemical
Association: gene-chemical associations by manual literature curation
Measurement: association by literature curation

Genes (14):
BAX, BCL2, BCL2L1, BID, CASP3, CASP8, CASP9, CYCS, DIABLO, FADD, FAS, FASLG, PARP1, XIAP
